Gene list: LN-229
Species: Homo sapiens
Database: Enrichr library DepMap CRISPR GeneDependency CellLines 2023
Set type: genes whose CRISPR knockout reduces the fitness of a cancer cell line
Resource: https://depmap.org/

Genes (317):
AASDHPPT, ABHD17A, ABRAXAS1, ACACA, ADAT2, ADAT3, AGAP9, AHR, AIP, APEX2, ARHGAP11A, ARID1A, ARID2, ARMC5, ARMC6, ARNT, ASCC3, ATP23, ATXN10, BAP1, BNIP2, BRAT1, BRCA1, BRCA2, BRD2,
C12orf56, C19orf25, CA5A, CACNB3, CASC3, CCDC137, CCDC88B, CCNC, CCS, CDC42EP2, CDK6, CENPP, CENPX, CEP43, CEP55, CHCHD3, CHKA, CHTF18, CHTF8, CIP2A, CIRSR, CIT, COASY, CRYGD, CSH2,
CTAGE9, CTDNEP1, CUL2, CWC25, CXADR, DAZAP1, DDN, DDX19A, DICER1, DNAJB6, DNLZ, DOLPP1, DPH1, DPH2, DPY19L2, DSCC1, EEF1A1, EEFSEC, EGLN1, EGR2, EHMT2, EIF1AY, EIF5AL1, ELOF1, EMC1,
ENO1, ENPP7, ERBB2, ERBB3, FAAP100, FAF2, FAM50A, FASN, FBXO42, FCGR1A, FERMT2, FKBP1A, GGT1, GJA3, GMNN, GOLGA6B, GOLGA8M, GOLGA8R, GON4L, GPATCH1, GPI, GPR137, GTF3C6, H2AC25, H2AC7,
H2BC3, H3-3B, H3-4, HAPLN2, HEATR3, HEATR6, HMGN1, HNRNPA1, HNRNPA1L2, HNRNPR, HSF1, HSP90AA1, HSP90AB1, HSPA14, IMMT, INHBE, INTS4, IPO4, ITGAV, JMJD6, KATNB1, KCNK7, KDELR2, KDM8, KDSR,
KIAA1143, KIAA2013, KIF14, KIF18B, KMT5B, KNTC1, KPNA2, KRAS, KRT8, KRTAP21-1, KRTAP5-1, KRTAP5-3, LCE1F, LCE2C, LCMT1, LEMD3, LENG1, LRRC37A2, LRRC37A3, LSM12, LUC7L2, MARCHF9, MBTD1, MBTPS2, MCMBP,
MCPH1, MDM2, MED10, MED19, MED7, METTL1, MICOS10, MMGT1, MORC2, MRE11, MRPL58, MT2A, MUS81, MYG1, MZT2A, NDE1, NDUFB1, NFATC2, NFE2L3, NISCH, NKAPD1, NPM1, NR2C2AP, NRDC, NUP58,
OR1E2, OR2T2, OR6C6, OST4, PC, PCNX3, PDCD5, PDCD6IP, PDCL, PDCL3, PGP, PNISR, PNKP, POC1A, POLE3, POLQ, POLR1G, POLR3D, POT1, PPA2, PPM1D, PPP2R2A, PPP6R3, PRDM10, PRPF39,
PRRC2A, PRUNE1, PSMG1, PSTK, PTBP1, PTK2, PYGM, PYM1, RAF1, RANBP1, RASGRP2, RELA, RIT1, RNASEH2C, RNASEK, RNF168, RNF40, RPL13A, RPL15, RPL21, RPL23A, RPL35A, RPL36A, RPL6, RPL7L1,
RPP25L, RPRD1B, RPRD2, RPS10, RPS2, RPS6KA4, RPSA, RRAGA, RRN3, RRP36, RSAD1, RTRAF, SAP130, SCNM1, SCYL1, SEPHS2, SEPSECS, SERF2, SETD1B, SETDB1, SHOC2, SKIC2, SLC25A10, SLC2A1, SLC38A2,
SMG1, SMS, SNRNP48, SNRPD3, SOCS3, SOS1, SOX10, SOX9, SPRING1, SPRR1B, SREBF1, SUMO2, SVBP, TACC3, TAF1D, TAFAZZIN, TBL1XR1, TEDC1, TEPSIN, TFPT, THOC6, TIGD3, TIMM50, TIMM8A, TKT,
TLN1, TOR2A, TPRKB, TRMT61A, TRNAU1AP, TSC22D2, TSEN34, TSPYL5, TUBB4B, TUBE1, UBA5, UBAP2L, UBC, UBE2O, UCHL5, UFC1, UFL1, UFM1, USP1, UTP14A, VPS45, VPS4A, WDR26, WDR36, WDR48,
WDR70, WDR73, WWTR1, XRCC2, XYLT2, YPEL1, YTHDF2, YWHAZ, ZC3H13, ZEB2, ZFP36L2, ZFX, ZNF273, ZNF468, ZNF593, ZNRD2, ZW10
